Organism: Homo sapiens
Source: ChEA3 tissue library, breast
Content: genes co-expressed with the factor in samples of this tissue

Co-expressed genes (300):
ACACB, TNS1, AL513122.2, AOC3, NATD1, ARHGEF40, ITGA7, SEMA3G, GDPD5, PALM, RALGDS, PNPLA2, SUN2, LRP1, SORBS1, LIPE, CBX7, ADGRA2, NPR1, DCHS1, TNS2, ARID5A, TNXB, KANK3, TRARG1,
VWF, ITIH5, ALDH2, ADIPOQ, NOTCH4, SYNPO, BOK, GPD1, CCDC69, C14orf180, ASPNAT, ZBTB16, HSPG2, CX3CL1, HSPB6, LTBP4, PNMA8B, PFKFB3, HSPA12B, CIDEA, ANGPTL2, ARHGEF15, DTX1, GIMAP6, PLEKHO2,
MCAM, TIE1, SCARF1, HDAC5, RASIP1, KCNIP2, CNTFR, LPL, MOCS1, PLIN1, CD300LG, IRS2, GPX3, C1QTNF1, PLIN4, SLC19A3, SLC27A1, FES, CDH5, MGLL, EBF1, TPPP, LIMS2, SLC29A4, PKDCC,
CIDEC, ARHGEF6, CTIF, AQP7, GSN, DIPK2B, SIK2, AC255361.1, ACADS, SH2D3C, ADRA2A, AQP1, ADAMTS5, ZDHHC1, ITPKB, HLA-E, EZH1, HSPB7, SCRN2, WDR81, CPM, LTBP3, GYG2, TCN2, ZBTB47,
TEK, DGAT2, H6PD, ACVRL1, NOS3, ACVR1C, SKI, ENG, APOL3, WDTC1, DAAM2, ARHGAP31, SCN4A, TNFSF12, PDE2A, APBB1, ATP1A2, LMOD1, SLC7A10, STAT5B, SIDT2, PLXNA4, ADH1B, NDRG2, FMO2,
RAPGEF1, MRAS, ROBO4, DEPP1, HIC1, CFD, TBX15, TRIM8, TBKBP1, PHF1, PCDH12, SCN4B, STAB1, CEBPA, TNN, PCSK7, ADCY4, DLL4, ZBTB4, PDZRN3, RGMA, CD36, CYGB, PHLDB1, CIC,
KDR, FCGRT, TESK1, PTPRS, PTPRB, CD93, IGF1, TNFRSF1B, SLIT3, SYNE3, RAB3IL1, GABARAPL1, GALNT16, SERPINF1, NISCH, DPT, RETSAT, HDAC7, AGPAT2, FOXN3, ECM2, PER1, TGFBR3, MLXIPL, TMEM37,
CYB5R3, FHIP1B, PML, RGCC, GPR146, FLT4, DOC2B, ALPK3, PDGFRB, SORBS3, PTH1R, RERE, RNPEPL1, FAM117A, SHE, TMEM204, ADGRL4, PALMD, GNG7, ZNF423, GJA4, ZCCHC24, RAI2, LRP5, CD248,
CSRNP1, SNTA1, FLT1, CXXC1, RAMP2, CSF1R, PLEKHM2, PALD1, FZD4, NFIC, GPAM, PC, NCKAP5L, PLVAP, CLDN5, CYYR1, SERPING1, TOM1, GPIHBP1, GAS7, FOSB, LAMB2, PLEKHG6, ZNF853, ECE1,
SNRK, CRY2, RDH5, GIMAP8, REXO1, PLK3, SCARA5, TMCO4, CAMTA2, RAB11B, PFKFB1, KLF2, RP11-958N24.1, CLEC14A, PECAM1, SPARCL1, AKAP13, MYH11, ABTB1, PLPP7, CYBRD1, IRAG1, EML3, ZSCAN18, FCGBP,
TLE2, ARHGEF10L, ADAM33, CPXM2, MAP3K6, CALCOCO1, SOCS3, NACAD, FOS, CD34, LEP, ATG2A, ARRDC2, CRTC3, TFEB, ADPRH, ALDH1L1, ABHD17A, TCF4, MFAP4, MAP1S, PLIN5, NXF1, JUN, LRP3,
PLEKHA4, EGR1, ABHD14B, NOTCH3, PPP1R16B, ARHGEF17, PLAAT5, PDZD2, GNG2, MYO1C, TGFB1I1, ARAP1, ELMOD3, FBLN2, SELENON, ZNF219, AQP7P1, PEAR1, GPRC5B, RAB43, AHDC1, FBXW4, PKD1, MKNK2, AKNA

Transcription factor: STAT5A (signal transducer and activator of transcription 5A)
